Organism: Homo sapiens
Source: Harmonizome dataset GO Molecular Function Annotations 2025
Set type: molecular function
Association: gene-molecular function associations from curated gene annotations
Measurement: association by literature curation

Genes (11):
- ANKRD36C (ankyrin repeat domain 36C)
- BCL2 (BCL2 apoptosis regulator)
- ENSA (endosulfine alpha)
- KCNMB3 (potassium calcium-activated channel subfamily M regulatory beta subunit 3)
- KCNV1 (potassium voltage-gated channel modifier subfamily V member 1)
- LAMP1 (lysosome associated membrane protein 1)
- LAMP2 (lysosome associated membrane protein 2)
- NHERF4 (NHERF family PDZ scaffold protein 4)
- RACK1 (receptor for activated C kinase 1)
- TMC7 (transmembrane channel like 7)
- WNK4 (WNK lysine deficient protein kinase 4)

Set: channel inhibitor activity
Stops, prevents, or reduces the activity of a channel. A channel catalyzes energy-independent facilitated diffusion, mediated by passage of a solute through a transmembrane aqueous pore or channel. (Gene Ontology, GO_0016248)
Link: http://amigo.geneontology.org/amigo/term/GO:0016248
